Organism: Homo sapiens
Source: ChEA3 tissue library, skin
Content: genes co-expressed with the factor in samples of this tissue

Co-expressed genes (300):
NFIB, NEBL, KMT2E, PDCD4, PCMTD1, L3MBTL4, FBXW7, P2RY14, AFF1, VPS36, FAM135A, TPRG1, BCL11A, EBF1, HIPK1, MAP3K1, YPEL2, GAN, SLC15A1, BCL11B, MPP7, PPM1L, RORA, PLEKHA1, CA13,
MAF, OTUD7A, CDC42SE2, TULP4, DLG2, SLC16A10, N4BP2L1, CLPX, TTC39B, AADACL2, TNFRSF19, SMIM14, AFTPH, ZC3H6, ZNF273, HOOK3, SMARCA2, HECA, HIPK3, CLCN3, TFAP2C, CD1A, ZC2HC1A, SIAH1, ANGPTL5,
REST, ATAD2B, RMND5A, NPY1R, MRTFB, CD1E, MYO6, ENDOU, LRRC1, KLF8, CLDN8, ID4, DAAM1, CLEC2A, CPEB3, RETREG1, SELENOP, RAB1A, ABLIM1, IL33, MYLIP, NAB1, SCN7A, PPP1R2, HYCC2,
CLINT1, TRA2A, GATM, ZC3H11A, RAB3D, NDUFA5, HOMER2, MAP4K5, EMCN, SH3BP2, ZBTB43, ARAP2, RERGL, ITM2B, TMEM106B, CPEB2, P2RY1, CCDC152, LRRC8B, TET3, SHTN1, SLC22A3, MBNL2, FAM13C, TMEM168,
CD9, SPAG16, NIPAL1, DSG1, SH3D19, CDC37L1, MUC15, LEPR, GLCCI1, PPARGC1A, AC025335.1, DOCK9, OTUD1, FBXO3, ATP7A, RAB14, ANKRD46, HAL, IQANK1, PPP4R3A, KL, RAB6A, LVRN, LRATD1, EMP2,
RP11-504P24.3, SPRY1, GRHL2, ARL5A, BRWD3, TMEM65, PCMTD2, MYLK4, EXPH5, HLF, AXIN2, CCL14, RNF149, UBN2, KLF11, ITM2A, YTHDC1, MAP3K2, PANK1, LY75, GIPC2, CNTNAP3B, CH507-9B2.9, MYB, MBTD1,
NPNT, FAM204A, JMY, C11orf71, POLR2M, PIK3C2B, H3-3B, OXR1, BPIFC, GGTA1P, ADTRP, FGFR2, KIF21A, ALG13, ARHGAP12, ABI1, EPS15, ZFAND6, NHLRC2, SLC28A3, LRIG2, CNTD1, RCOR3, RPL23, TRAPPC6B,
CYP4X1, ARHGEF35, ZNF677, TJP1, PER2, TSPAN8, PREPL, NMNAT3, MKRN1, PCF11, BTC, GLTP, ALDH5A1, GABPB2, CNOT6L, CTD-2287O16.1, ACADL, PCDHB4, RAB11A, ETV3, PLA2G4D, GSTA4, GLB1L3, EGLN1, INO80D,
CLIP1, GCH1, PHYHIPL, MANSC1, OARD1, SMPDL3A, PTGER3, FAM153B, LIFR, PPP6C, IRF2BP2, EFNA5, ZNF711, TIAM1, ZFP14, H3-3A, FAM153A, BAZ2B, TANC1, ATP1B1, XRN1, SDR42E1, LMBRD1, MFSD6, MRFAP1L1,
MEAF6, SHOC2, YTHDC2, EIF4E3, SRRM1, UVSSA, GNAI1, SLC22A5, C7, GABARAPL2, GRIP1, SLC44A1, CHPT1, CPE, TNFRSF13C, MTHFD2L, RP11-452N17.1, NCOA3, MAT2B, SASH1, RP11-569G9.7, TET2, PLEKHF2, PJA2, ARPIN,
PGAP1, CILK1, CACNB4, ELOVL4, STXBP3, ZBTB18, ZMAT1, EGR3, MPZL3, MAFB, TC2N, ZNF117, CPEB4, PPM1B, ZDHHC21, GLDN, USP6, XK, BMP7, HOOK1, KRT77, MOB1B, SLITRK2, REEP1, SOX6,
PLEKHG1, EVI5, ETFBKMT, SPOPL, HEY2, HNRNPH1, RP11-35D5.4, TSPAN13, CCDC6, SPTLC3, ZNF548, CLEC5A, ZNF431, CCL15-CCL14, DAPL1, RABL2A, HEATR5B, TRIT1, OCLN, RAB21, CCL28, TAF1, FCER1A, SERTAD4, ARL4A

Transcription factor: NFIA (nuclear factor I A)
